Organism: Mus musculus
Source: SMPDB, Enrichment Map gene sets
Note: members projected from human orthologs

Genes (27):
Slc12a3, Scnn1b, Slc38a4, Slc3a1, Slc7a7, Slc22a2, Atp1b3, Nr3c2, Slc7a9, Atp1a1, Slc12a6, Atp1b1, Scnn1a, Slc14a2, Clcnkb, Slc12a1, Atp1b2, Slc3a2, Scnn1g, Slc1a1, Slc6a20a, Atp1a3, Atp1a2, Slc7a6, Slc7a5,
Slc22a6, Slc7a8

Pathway: Chlorthalidone Action Pathway
Identifier: SMP0000122
